positive regulation of histone H4 acetylation
Homo sapiens, miEAA, miRPathDB GO Biological process mature

microRNAs (1):
hsa-miR-21-5p
